Disease: limb-girdle muscular dystrophy
Species: Homo sapiens
Database: Alliance of Genome Resources disease annotations
Description: A muscular dystrophy that is characterized by weakening of the muscles of the hip and shoulders which comprise the limb girdle muscles.
Identifier: DOID:11724
Synonyms: Erb's muscular dystrophy; Leyden-Mbius muscular dystrophy; limb-girdle muscular dystrophies; Limb-Girdle Syndrome; myopathic limb-girdle syndrome
Parent terms: is a muscular dystrophy
Child terms with annotated genes: inclusion body myopathy with Paget disease of bone and frontotemporal dementia (12); congenital muscular dystrophy with cataracts and intellectual disability (1); diaphyseal medullary stenosis with malignant fibrous histiocytoma (1); epidermolysis bullosa simplex with muscular dystrophy (1); autosomal dominant limb-girdle muscular dystrophy (18); autosomal recessive limb-girdle muscular dystrophy (36)
Evidence codes: IAGP association of genotype and phenotype; IEA electronic annotation

Associated genes (10):
- DYSF (dysferlin): implicated via orthology, IEA based on fer-1 (Cel)
- FER1L4 (fer-1 like family member 4 (pseudogene)): implicated via orthology, IEA based on fer-1 (Cel)
- FER1L5 (fer-1 like family member 5): implicated via orthology, IEA based on fer-1 (Cel)
- FER1L6 (fer-1 like family member 6): implicated via orthology, IEA based on fer-1 (Cel)
- FKRP (fukutin related protein): implicated, IAGP PMID:14523375
- GSR (glutathione-disulfide reductase): implicated via orthology, IEA based on GLR1 (Sce)
- MYOF (myoferlin): implicated via orthology, IEA based on fer-1 (Cel), myof (Dre)
- OTOF (otoferlin): implicated via orthology, IEA based on fer-1 (Cel)
- SGCG (sarcoglycan gamma): implicated via orthology, IEA based on Sgcg (Mmu)
- TRIP4 (thyroid hormone receptor interactor 4): implicated, IAGP

Further genes annotated to more specific terms (62):
- HNRNPA1L3 (heterogeneous nuclear ribonucleoprotein A1 like 3)
- GMPPB (GDP-mannose pyrophosphorylase B)
- TNPO3 (transportin 3)
- HNRNPA1L2 (heterogeneous nuclear ribonucleoprotein A1 like 2)
- DNAJB6 (DnaJ heat shock protein family (Hsp40) member B6)
- JAG2 (jagged canonical Notch ligand 2)
- VCP (valosin containing protein)
- SGCA (sarcoglycan alpha)
- FKTN (fukutin)
- LMNB1 (lamin B1)
- CAV3 (caveolin 3)
- POMGNT1 (protein O-linked mannose N-acetylglucosaminyltransferase 1 (beta 1,2-))
- TRIM32 (tripartite motif containing 32)
- POPDC1 (popeye domain cAMP effector 1)
- LMNA (lamin A/C)
- TOR1AIP1 (torsin 1A interacting protein 1)
- CRPPA (CDP-L-ribitol pyrophosphorylase A)
- PSMC5 (proteasome 26S subunit, ATPase 5)
- POPDC3 (popeye domain cAMP effector 3)
- DNAJB13 (DnaJ heat shock protein family (Hsp40) member B13)
- LDB3 (LIM domain binding 3)
- LAMA2 (laminin subunit alpha 2)
- SGCD (sarcoglycan delta)
- POMK (protein O-mannose kinase)
- DNAJB1 (DnaJ heat shock protein family (Hsp40) member B1)
- ANO5 (anoctamin 5)
- POGLUT1 (protein O-glucosyltransferase 1)
- HNRNPA3 (heterogeneous nuclear ribonucleoprotein A3)
- DNAJB7 (DnaJ heat shock protein family (Hsp40) member B7)
- MYOT (myotilin)
- DES (desmin)
- EGF (epidermal growth factor)
- HNRNPDL (heterogeneous nuclear ribonucleoprotein D like)
- LIMS2 (LIM zinc finger domain containing 2)
- DNAJB8 (DnaJ heat shock protein family (Hsp40) member B8)
- MTAP (methylthioadenosine phosphorylase)
- TCAP (titin-cap)
- SNUPN (snurportin 1)
- TRIM3 (tripartite motif containing 3)
- HNRNPA1 (heterogeneous nuclear ribonucleoprotein A1)
- ANXA11 (annexin A11)
- TRAPPC11 (trafficking protein particle complex subunit 11)
- VDR (vitamin D receptor)
- PLEC (plectin)
- POMT1 (protein O-mannosyltransferase 1)
- TRIM2 (tripartite motif containing 2)
- MSI1 (musashi RNA binding protein 1)
- DNAJB4 (DnaJ heat shock protein family (Hsp40) member B4)
- POMGNT2 (protein O-linked mannose N-acetylglucosaminyltransferase 2 (beta 1,4-))
- DAG1 (dystroglycan 1)
- MSI2 (musashi RNA binding protein 2)
- TTN (titin)
- CAPN3 (calpain 3)
- DNAJB2 (DnaJ heat shock protein family (Hsp40) member B2)
- TNF (tumor necrosis factor)
- LMNB2 (lamin B2)
- SGCB (sarcoglycan beta)
- POMT2 (protein O-mannosyltransferase 2)
- INPP5K (inositol polyphosphate-5-phosphatase K)
- HNRNPA2B1 (heterogeneous nuclear ribonucleoprotein A2/B1)
- DNAJB5 (DnaJ heat shock protein family (Hsp40) member B5)
- HMGCR (3-hydroxy-3-methylglutaryl-CoA reductase)
